Organism: Homo sapiens
Source: ChEA3 tissue library, fibroblast
Content: genes co-expressed with the factor in samples of this tissue

Co-expressed genes (300):
MTND2P33, AC008694.2, LINC03041, MTND2P5, CCDC82, RP11-479F13.1, LRRK2, ITGB1, SGMS2, EXOC1, SAP18P3, HIF1A, RBPJP5, P4HA1, COPB1, ARMCX3, BTF3P8, MTND2P21, LRRC37A11P, AC005251.3, CMPK1, RAB6A, MTHFD2P7, YPEL5, ARFGAP3,
GPX8, AC005722.4, FAP, LOX, OTUD1, MYL6BP1, KLF12, EEF1B2P5, LMAN1, CCNQP1, RP11-438P9.1, ALDH1L2, KCTD9P1, CD164, UFL1, JAZF1, SLU7, RNF146, PSD2, TMF1, DPYD, MTHFD2, ATP10D, RPL9P31, FAM91A1,
CMKLR2, MBNL1, AKR1C6P, RNF6, HTR1F, POM121L10P, PRM3, GOPC, MZT1P2, MTATP6P9, SNX14, CALD1, CALU, RP11-513D4.1, NBPF26, THAP2, NANOGNBP2, PIBF1, CLIC4, NCK1, YIPF5, RPS3AP2, SLFN5, ADAM9, DNAJB4,
CCSER2, FNDC3B, STX12, RP1-6P5.2, TMEM263, BTF3P6, ADPRM, PGM3, GLS, SEC63, TMX3, GAPDHP28, RP11-629O4.1, BTF3P14, SEC24D, ACBD3, NHLH1, NEK7, BCAP29, TMEM167B, TRBJ2-2, GOLM2, ANXA10, LPCAT2, RP3-435K13.1,
FAM114A1, COX5BP2, BEND6, HYDIN2, ASB9P1, ENOX2, RP11-748L13.7, RP11-50D9.1, YY1P2, FGF7, RP11-748L13.2, TRBV11-3, MAML2, GNG12, JAK1, MARK3P3, SEC31A, MUC15, ARL1, SAMTOR, VPS36, PNPLA8, CTD-2651B20.4, ZSCAN12P1, KCNE2,
RCN1, EBLN2, VPS26AP1, TAF13, TMEM186, RPE, RP11-1167A19.6, EEF1B2P6, TRBJ2-1, RP11-446E9.1, TRAM1, TBC1D23, IFT80, MAP3K2, CLDN20, KARS1P2, UTP25, IFI16, IDE, TRIM2, KITLG, SH3GLB1, ULBP1, DUSP11, RP11-436J20.1,
MBNL2, RP11-232L2.1, AC097463.1, SLC38A2, CCDC54, GNB4, AC090804.1, LIMA1, ARNT, DGAT2L6, PLOD2, SLC35B3, PTP4A1, ZPBP2, PGAM1P7, REEP3, RP11-98P2.1, PRRC1, TMEM267, GOLGA8O, AC010677.5, CCDC89, SOCS6, TUBE1, SCFD1,
BMI1, ARFIP1, SHOC2, FCHO2, CREB5, UGDH, RNF170, RP11-598P20.5, USP40, COX6A1P3, PLAGL1, CEP290, SEPTIN11, RP11-126M14.1, RP11-83M16.3, RP11-529H20.3, MYL6P1, RP11-673E1.3, CH17-5A7.1, COPS2, KLHDC10, OSTC, MFAP3L, APPL2, ATAD1,
SEPTIN2, RPL7P32, VGLL3, RP11-244K5.6, ZDHHC8BP, SMIM43, TMEM184C, BNIP3L, HMGN2P28, IFNGR1, RIOX2, SUMO1P3, LYSMD3, CATSPER2P1, TANK, PSAT1P3, UACA, DHX29, ZRANB2, SSU72P1, AC006466.5, SEPTIN7, AC018892.3, UPK1A, CTD-2290C23.1,
ZEB1, CTTNBP2NL, ZNF32, PARP3, TXNL4B, ANXA7, DOK5, TENT4B, RP11-641C17.3, RP11-764I5.1, SMIM14, GPR180, GOLGA5, HSPB3, COPS8P2, FRMD6, TRAK2, CSNK1G3, ZNF25, TWF1, HMGB1P21, TTC3, RP11-454H13.1, IL13RA1, NDUFA5P4,
ELF1, REXO2, GOLGA6L4, FRG1DP, PLA2R1, CTSL3P, CTD-2299I21.1, SEC24B, AP1B1P1, RP11-270L13.1, RP11-745I13.1, MBLAC2, PALLD, RDX, TMED2, WASF3, EIF4ENIF1, TSTD3P, SPARC, EVI5, DAB2, SEL1L, FN1, VPS26A, ZMYND11,
ELL2, SKIC3, TRIM15, RP11-8H2.1, OLFM5P, C5orf24, KCNK2, MTCO1P28, DDR2, CREBRF, TMEM260, NF1P11, RPL29P3, CCNT2P1, SEC22B, MGAT2, PDCD10, RPS23P1, RPL7P8, RP11-510M2.7, RP11-144C15.2, RP11-88H1.1, RAP1A, DNAJB14, RPL7P38

Transcription factor: JRKL (JRK like)
